# IL23-mediated signaling events

Organism: Rattus norvegicus
Source: NCI-Nature Pathway Interaction Database, Enrichment Map gene sets
Note: members projected from human orthologs

Genes (32):
- Alox12b (arachidonate 12-lipoxygenase, 12R type)
- Ccl12 (C-C motif chemokine ligand 12)
- Cd3e (CD3 epsilon subunit of T-cell receptor complex)
- Cd4 (Cd4 molecule)
- Cxcl3 (C-X-C motif chemokine ligand 3)
- Cxcl9 (C-X-C motif chemokine ligand 9)
- Ifng (interferon gamma)
- Il12b (interleukin 12B)
- Il17a (interleukin 17A)
- Il17f (interleukin 17F)
- Il18 (interleukin 18)
- Il18r1 (interleukin 18 receptor 1)
- Il19 (interleukin 19)
- Il1b (interleukin 1 beta)
- Il2 (interleukin 2)
- Il23a (interleukin 23 subunit alpha)
- Il23r (interleukin 23 receptor)
- Il24 (interleukin 24)
- Il6 (interleukin 6)
- Itga3 (integrin subunit alpha 3)
- Jak2 (Janus kinase 2)
- Nfkb1 (nuclear factor kappa B subunit 1)
- Nfkbia (NFKB inhibitor alpha)
- Nos2 (nitric oxide synthase 2)
- Pik3r1 (phosphoinositide-3-kinase regulatory subunit 1)
- Rela (RELA proto-oncogene, NF-kB subunit)
- Socs3 (suppressor of cytokine signaling 3)
- Stat1 (signal transducer and activator of transcription 1)
- Stat3 (signal transducer and activator of transcription 3)
- Stat4 (signal transducer and activator of transcription 4)
- Stat5a (signal transducer and activator of transcription 5A)
- Tnf (tumor necrosis factor)
